# positive regulation of receptor-mediated endocytosis (GO:0048260)

Organism: Mus musculus
Source: miEAA, GO Annotations indirect mature

microRNAs (61):
- mmu-let-7b-5p
- mmu-miR-10a-5p
- mmu-miR-10b-5p
- mmu-miR-122-5p
- mmu-miR-124-3p
- mmu-miR-125b-2-3p
- mmu-miR-129-5p
- mmu-miR-136-5p
- mmu-miR-149-5p
- mmu-miR-150-5p
- mmu-miR-15a-5p
- mmu-miR-15b-5p
- mmu-miR-16-5p
- mmu-miR-181a-5p
- mmu-miR-182-5p
- mmu-miR-1894-3p
- mmu-miR-1904
- mmu-miR-1907
- mmu-miR-1943-5p
- mmu-miR-1955-5p
- mmu-miR-195a-5p
- mmu-miR-1970
- mmu-miR-19b-3p
- mmu-miR-202-3p
- mmu-miR-224-5p
- mmu-miR-26a-5p
- mmu-miR-290a-5p
- mmu-miR-292a-5p
- mmu-miR-297a-5p
- mmu-miR-29a-3p
- mmu-miR-29b-3p
- mmu-miR-29c-3p
- mmu-miR-301b-3p
- mmu-miR-3090-3p
- mmu-miR-30a-5p
- mmu-miR-30b-5p
- mmu-miR-30c-5p
- mmu-miR-30d-5p
- mmu-miR-30e-5p
- mmu-miR-31-5p
- mmu-miR-320-3p
- mmu-miR-322-5p
- mmu-miR-339-5p
- mmu-miR-340-5p
- mmu-miR-3470b
- mmu-miR-34b-5p
- mmu-miR-362-5p
- mmu-miR-384-5p
- mmu-miR-466b-5p
- mmu-miR-466c-5p
- mmu-miR-466o-5p
- mmu-miR-497a-5p
- mmu-miR-504-5p
- mmu-miR-5101
- mmu-miR-511-3p
- mmu-miR-544-3p
- mmu-miR-568
- mmu-miR-599
- mmu-miR-875-3p
- mmu-miR-876-5p
- mmu-miR-96-5p
